Relations of Homo sapiens ANXA1 in curated interaction databases, through Pathway Commons

ANXA1 interacts with AAR2 (BioGRID) [PMID 28515276]; ABHD11 (BioGRID) [PMID 31536960]; ACTA1 (BioGRID) [PMID 22773844]; ACTB (IntAct) [PMID 15047060]; ACTG1 (IntAct) [PMID 23754495]; ADH5 (BioGRID) [PMID 35831314]; AGR2 (BioGRID) [PMID 30575818, 31436131]; AKR1C2 (BioGRID) [PMID 35831314]; AKR1C3 (BioGRID) [PMID 35831314]; ALDH7A1 (BioGRID) [PMID 35831314]; ALDOA (BioGRID) [PMID 31536960]; AMOTL2 (BioGRID) [PMID 33961781]; ANLN (BioGRID) [PMID 31586073]; ANXA2 (IntAct) [PMID 15047060]; ANXA4 (BioGRID) [PMID 22939629]; ANXA5 (BioGRID) [PMID 12689596]; ANXA6 (IntAct) [PMID 15047060]; ANXA7 (BioGRID) [PMID 35831314]; APBB1 (IntAct/BioGRID) [PMID 21900206]; ARAF (IntAct/BioGRID) [PMID 31980649]; ASS1 (BioGRID) [PMID 35831314]; ATF2 (IntAct/BioGRID) [PMID 22304920]; ATG4B (BioGRID) [PMID 20562859]; ATP4A (BioGRID) [PMID 17255364]; ATP5F1A (IntAct) [PMID 15047060].
ANXA1 interacts with AURKC (IntAct/BioGRID) [PMID 32707033]; BAG3 (BioGRID) [PMID 23824909]; BAP1 (BioGRID) [PMID 35446349]; BCAR1 (IntAct) [PMID 28007913]; BMI1 (IntAct) [PMID 34316702]; BMX (IntAct/BioGRID) [PMID 32707033]; BRCA1 (BioGRID) [PMID 26831064]; BRD4 (BioGRID) [PMID 32416067]; C6orf58 (IntAct) [PMID 32814053]; CARS2 (BioGRID) [PMID 31536960]; CBFB (BioGRID) [PMID 31253590]; CCAR2 (IntAct) [PMID 23754495]; CCDC88A (IntAct/BioGRID) [PMID 26496610]; CCR1 (BioGRID) [PMID 33961781]; CCT7 (IntAct/BioGRID) [PMID 21900206]; CD4 (IntAct/BioGRID) [PMID 15047060]; CDC73 (BioGRID) [PMID 27462432]; CDCA5 (BioGRID) [PMID 31010829]; CDH1 (BioGRID) [PMID 25468996]; CDK2 (BioGRID) [PMID 21319273]; CEP128 (IntAct/BioGRID) [PMID 26638075]; CEP152 (IntAct/BioGRID) [PMID 26638075]; CEP89 (IntAct/BioGRID) [PMID 26638075]; CFTR (IntAct/BioGRID) [PMID 26618866, 29924966, 36012204]; CGAS (BioGRID) [PMID 30471916].
ANXA1 interacts with CHMP3 (BioGRID) [PMID 33961781]; CHMP4C (BioGRID) [PMID 31586073]; CIT (BioGRID) [PMID 31586073]; CNN2 (BioGRID) [PMID 35831314]; COL1A1 (IntAct) [PMID 23754495]; COPS6 (IntAct/BioGRID) [PMID 21900206]; CRYZ (BioGRID) [PMID 35831314]; CSAD (IntAct/BioGRID) [PMID 21900206]; CSNK2A2 (BioGRID) [PMID 35271311]; CTBP1 (IntAct) [PMID 31041561]; CUL5 (IntAct/BioGRID) [PMID 21145461]; CUL7 (BioGRID) [PMID 24711643]; CXCR2 (IntAct) [PMID 21876773]; CYLD (IntAct) [PMID 23754495]; CZIB (IntAct/BioGRID) [PMID 21900206]; DAB2 (IntAct) [PMID 23754495]; DCTN1 (IntAct/BioGRID) [PMID 26638075]; DDX17 (IntAct) [PMID 23754495]; DDX19B (IntAct/BioGRID) [PMID 26186194, 28514442]; DDX39A (BioGRID) [PMID 32393512]; DDX3X (IntAct) [PMID 15047060]; DDX41 (IntAct) [PMID 23754495]; DDX5 (IntAct) [PMID 15047060]; DGUOK (BioGRID) [PMID 31536960]; DHRS2 (IntAct) [PMID 15047060].
ANXA1 interacts with DHX15 (IntAct) [PMID 23754495]; DLAT (IntAct) [PMID 23754495]; DLG3 (IntAct/BioGRID) [PMID 17353931]; DYSF (HPRD) [PMID 14506282]; EBF2 (BioGRID) [PMID 33961781]; EEF1B2 (IntAct) [PMID 15047060]; EFTUD2 (BioGRID) [PMID 28515276]; EGFR (IntAct/BioGRID/HPRD) [PMID 15581623, 20029029, 24189400, 31980649, 36736316]; EIF3B (IntAct) [PMID 15047060]; EIF3C (IntAct) [PMID 15047060]; EIF3D (IntAct) [PMID 15047060]; EIF3E (IntAct) [PMID 15047060]; EIF3I (IntAct) [PMID 15047060]; EIF3K (IntAct) [PMID 15047060]; EIF3M (IntAct) [PMID 15047060]; EIF4A2 (IntAct) [PMID 15047060]; EMC1 (BioGRID) [PMID 27342126]; EMC2 (BioGRID) [PMID 27342126]; ENO1 (IntAct/BioGRID) [PMID 15047060, 22658674]; EPHA2 (BioGRID) [PMID 32737118]; ERG28 (IntAct/BioGRID) [PMID 21900206]; ESR2 (BioGRID) [PMID 29509190]; EVA1B (IntAct) [PMID 32814053]; EZH2 (BioGRID) [PMID 36517590]; FABP3 (BioGRID) [PMID 31536960].
ANXA1 interacts with FAF1 (IntAct/BioGRID) [PMID 21900206]; FAHD1 (BioGRID) [PMID 31536960]; FAM24B (BioGRID) [PMID 33961781]; FANCD2 (BioGRID) [PMID 31180492]; FARSB (IntAct) [PMID 15047060]; FBXW7 (BioGRID) [PMID 36159747]; FKBP1A (BioGRID) [PMID 35831314]; FLOT2 (IntAct) [PMID 23754495]; FN1 (IntAct/BioGRID) [PMID 19738201]; FOXO1 (BioGRID) [PMID 36964488]; FPR1 (BioGRID/HPRD) [PMID 10882119, 24939696]; FRMD1 (IntAct/BioGRID) [PMID 28514442, 33961781]; FXN (BioGRID) [PMID 31536960]; G3BP1 (BioGRID) [PMID 26777405]; GABARAPL1 (IntAct) [PMID 20562859]; GAPDH (IntAct/BioGRID) [PMID 15047060, 21900206]; GNAI2 (IntAct) [PMID 15047060]; GNB2 (IntAct/BioGRID) [PMID 28514442, 33961781]; GNG8 (BioGRID) [PMID 33961781]; GOLT1B (IntAct/BioGRID) [PMID 26496610]; GOT1 (BioGRID) [PMID 33961781]; GOT2 (BioGRID) [PMID 35831314]; GPC1 (BioGRID) [PMID 27576135]; GRK4 (IntAct/BioGRID) [PMID 32707033]; GSK3B (IntAct/BioGRID) [PMID 30824926].
ANXA1 interacts with GUK1 (BioGRID) [PMID 31536960]; H2BC10 (IntAct) [PMID 15047060]; H2BC4 (IntAct) [PMID 15047060]; H2BC6 (IntAct) [PMID 15047060]; H2BC7 (IntAct) [PMID 15047060]; H2BC8 (IntAct) [PMID 15047060]; HDAC6 (BioGRID) [PMID 35676659]; HDLBP (BioGRID) [PMID 36244648]; HECW2 (BioGRID) [PMID 24163370]; HINT1 (BioGRID) [PMID 31536960]; HMGA1 (IntAct/BioGRID) [PMID 18850631]; HNRNPA1 (IntAct/BioGRID) [PMID 15047060, 25324306]; HNRNPA2B1 (IntAct) [PMID 15047060]; HNRNPD (IntAct) [PMID 15047060]; HNRNPH1 (IntAct) [PMID 15047060]; HRAS (BioGRID) [PMID 30442766]; HSF2 (BioGRID) [PMID 33961781]; HSP90AA1 (IntAct) [PMID 15047060]; HSP90AB1 (IntAct) [PMID 15047060]; HSPA1A (IntAct/BioGRID) [PMID 23754495, 32687490]; HSPA1B (IntAct/BioGRID) [PMID 23754495, 32687490]; HSPA7 (BioGRID) [PMID 32687490]; HSPA8 (IntAct/BioGRID) [PMID 15047060, 32687490]; HSPB1 (IntAct/BioGRID) [PMID 25277244]; HSPD1 (IntAct) [PMID 15047060].
ANXA1 interacts with IKBKG (IntAct/BioGRID) [PMID 21383699]; INPPL1 (BioGRID) [PMID 35271311]; ISG15 (BioGRID) [PMID 33024031]; ITGA4 (BioGRID) [PMID 22623428]; JAK3 (IntAct/BioGRID) [PMID 32707033]; KIF11 (IntAct/BioGRID) [PMID 26496610]; KIF23 (BioGRID) [PMID 31586073]; KIR2DS2 (IntAct/BioGRID) [PMID 26186194, 28514442, 33961781]; KLHL23 (IntAct/BioGRID) [PMID 21900206]; KMT2B (IntAct/BioGRID) [PMID 21900206]; KPNA4 (IntAct) [PMID 22810585]; KPNB1 (IntAct) [PMID 15047060]; KRAS (BioGRID) [PMID 30442766]; KRT8 (BioGRID/HPRD) [PMID 9459484]; LCK (IntAct) [PMID 15047060]; LGALS8 (BioGRID) [PMID 34225486]; LNPK (IntAct/BioGRID) [PMID 32296183]; LOXL2 (BioGRID) [PMID 31409639]; LRIF1 (IntAct/BioGRID) [PMID 21900206]; LRPPRC (IntAct) [PMID 15047060]; MAP1S (IntAct/BioGRID) [PMID 24366813]; MAPT (IntAct) [PMID 35063084]; MCM2 (BioGRID) [PMID 25963833]; MDH2 (BioGRID) [PMID 35831314]; MEIS2 (IntAct/BioGRID) [PMID 25416956].
ANXA1 interacts with METTL3 (IntAct/BioGRID) [PMID 29507755]; MGMT (BioGRID) [PMID 16226712]; MME (IntAct) [PMID 15047060]; MMGT1 (BioGRID) [PMID 27342126]; MOB3C (BioGRID) [PMID 37536630]; MOV10 (BioGRID) [PMID 22658674]; MSRB2 (BioGRID) [PMID 31536960]; MTPN (BioGRID) [PMID 31536960]; MYC (BioGRID) [PMID 29467282, 35013218, 36424410]; MYDGF (BioGRID) [PMID 35831314]; MYL12A (IntAct) [PMID 15047060]; MYL6 (IntAct) [PMID 15047060]; NBR1 (BioGRID) [PMID 33523920]; NCL (IntAct) [PMID 15047060]; NFKB1 (IntAct) [PMID 25609649]; NFKBIA (IntAct) [PMID 14743216]; NGB (BioGRID) [PMID 31405213]; NINL (BioGRID) [PMID 26485645]; NIT2 (BioGRID) [PMID 35831314]; NPM1 (IntAct) [PMID 15047060]; NRAS (BioGRID) [PMID 30442766]; NSL1 (BioGRID) [PMID 26186194, 33961781]; NUTM2F (IntAct) [PMID 35016035]; NXF1 (BioGRID) [PMID 22658674]; OBSL1 (BioGRID) [PMID 24711643].
ANXA1 interacts with OCRL (IntAct/BioGRID) [PMID 32203420]; ODF2 (IntAct) [PMID 35709258]; OR2A4 (BioGRID) [PMID 33961781]; OTUB1 (IntAct/BioGRID) [PMID 21900206]; PABPN1 (IntAct) [PMID 23754495]; PCDH7 (BioGRID) [PMID 36762613]; PDIK1L (IntAct/BioGRID) [PMID 32707033]; PEBP1 (IntAct/BioGRID) [PMID 31980649]; PGM1 (BioGRID) [PMID 35831314]; PHB1 (IntAct) [PMID 15047060]; PIAS3 (BioGRID) [PMID 33523920]; PIK3CA (IntAct/BioGRID) [PMID 34591612]; PIR (BioGRID) [PMID 35831314]; PKLR (IntAct) [PMID 23754495]; PKN2 (IntAct/BioGRID) [PMID 32707033]; PLA2G4A (BioGRID) [PMID 17873281, 17932043]; PLEKHG6 (BioGRID) [PMID 33961781]; PML (BioGRID) [PMID 34795231]; PMPCA (BioGRID) [PMID 31536960]; PPIA (IntAct/BioGRID) [PMID 26496610]; PPIL1 (BioGRID) [PMID 35831314]; PPM1B (IntAct/BioGRID) [PMID 17353931]; PPP2R2B (BioGRID) [PMID 33961781]; PRAMEF2 (BioGRID) [PMID 34593639]; PRDX6 (BioGRID) [PMID 31536960].
ANXA1 interacts with PRKCI (HPRD) [PMID 2457390]; PRKN (BioGRID) [PMID 35256949, 35509820]; PRPF8 (BioGRID) [PMID 28515276]; PRXL2A (BioGRID) [PMID 33961781]; PTDSS1 (BioGRID) [PMID 33961781]; PTGR1 (BioGRID) [PMID 35831314]; PTPN11 (IntAct) [PMID 23754495]; PTPN6 (IntAct) [PMID 23754495]; PTRHD1 (BioGRID) [PMID 31536960]; RAB11A (BioGRID) [PMID 37232246]; RAC1 (IntAct/BioGRID) [PMID 31980649]; RACK1 (IntAct) [PMID 15047060]; RAN (IntAct) [PMID 15047060]; RASSF10 (IntAct/BioGRID) [PMID 24366813]; RBM14 (IntAct) [PMID 23754495]; RBMX (IntAct) [PMID 23754495]; RELA (IntAct/BioGRID) [PMID 21383699]; RIPK1 (IntAct/BioGRID) [PMID 21383699, 29021293]; RIPPLY3 (BioGRID) [PMID 33961781]; RNF208 (BioGRID) [PMID 31862882]; RNF34 (IntAct/BioGRID) [PMID 24981860]; RNF8 (BioGRID) [PMID 35831895]; RPA1 (IntAct/BioGRID) [PMID 21900206]; RPL11 (IntAct) [PMID 15047060]; RPL18 (IntAct) [PMID 15047060].
ANXA1 interacts with RPL22 (IntAct) [PMID 15047060]; RPL7 (IntAct) [PMID 15047060]; RPL7A (IntAct) [PMID 15047060]; RPLP0 (IntAct) [PMID 15047060, 23754495]; RPLP1 (IntAct) [PMID 15047060]; RPS10 (IntAct) [PMID 15047060]; RPS12 (IntAct) [PMID 15047060]; RPS13 (IntAct) [PMID 15047060]; RPS14 (IntAct) [PMID 23754495]; RPS18 (IntAct) [PMID 15047060]; RPS19 (IntAct) [PMID 15047060]; RPS24 (IntAct) [PMID 15047060]; RPS3A (IntAct) [PMID 15047060]; RPS4X (IntAct) [PMID 15047060]; RPS6KA4 (IntAct/BioGRID) [PMID 32707033]; RPS7 (IntAct) [PMID 15047060]; RPS8 (IntAct) [PMID 15047060]; RPS9 (IntAct) [PMID 15047060]; RPSA (IntAct) [PMID 15047060]; RPUSD3 (IntAct/BioGRID) [PMID 28514442, 33961781]; S100A11 (BIND/BioGRID/HPRD) [PMID 8557678, 10673436, 12645011, 17932043]; SELENBP1 (BioGRID) [PMID 35831314]; SFMBT1 (IntAct/BioGRID) [PMID 24981860]; SHOC2 (IntAct/BioGRID) [PMID 31980649]; SIRT7 (BioGRID) [PMID 22586326].
ANXA1 interacts with SLC5A5 (BioGRID) [PMID 31672844]; SLX1A (IntAct/BioGRID) [PMID 19596235]; SLX1B (IntAct/BioGRID) [PMID 19596235]; SNCA (BioGRID) [PMID 36634849]; SOD1 (IntAct/BioGRID) [PMID 29128334]; SOD2 (BioGRID) [PMID 35831314]; SOX2 (BioGRID) [PMID 26186194, 34732716]; SPON1 (HPRD) [PMID 15485879]; SQSTM1 (IntAct) [PMID 20562859]; SRC (HPRD) [PMID 2457390]; SRPK3 (IntAct/BioGRID) [PMID 32707033]; SRRT (BioGRID) [PMID 33961781]; SSRP1 (IntAct) [PMID 15047060]; ST6GALNAC6 (BioGRID) [PMID 33961781]; STAU1 (BioGRID) [PMID 36232890]; STK11 (BioGRID) [PMID 33961781]; STK4 (IntAct/BioGRID) [PMID 23386615, 24366813]; STX17 (BioGRID) [PMID 33961781]; SUMO2 (BioGRID) [PMID 19394292]; TEX14 (IntAct/BioGRID) [PMID 32707033]; TFG (IntAct/BioGRID) [PMID 26496610]; TGM2 (HPRD) [PMID 1670773]; TIFAB (IntAct) [PMID 32101751]; TIGAR (BioGRID) [PMID 31536960]; TIPARP (BioGRID) [PMID 35439318].
ANXA1 interacts with TKFC (BioGRID) [PMID 35831314]; TLE3 (IntAct) [PMID 23754495]; TNIP1 (BioGRID) [PMID 36898370]; TNPO1 (IntAct) [PMID 15047060]; TP53 (BioGRID) [PMID 27584794]; TP53BP2 (IntAct/BioGRID) [PMID 24366813]; TPI1 (BioGRID) [PMID 35831314]; TRIM25 (BioGRID) [PMID 29117863]; TRIM37 (BioGRID) [PMID 33194618]; TRIM67 (BioGRID) [PMID 36215168]; TUBA1A (IntAct) [PMID 15047060]; TUBB (IntAct) [PMID 15047060]; TXN2 (BioGRID) [PMID 31536960]; U2AF2 (BioGRID) [PMID 26641092]; UBB (IntAct) [PMID 15047060]; UBE2D1 (IntAct/BioGRID) [PMID 21900206]; UBE2I (BioGRID) [PMID 20359522, 33523920]; UBE3A (BioGRID) [PMID 19204938]; UBQLN2 (BioGRID) [PMID 30442662]; UCHL5 (BioGRID) [PMID 21800051]; UCP2 (BioGRID) [PMID 26186194]; UGT1A10 (BioGRID) [PMID 26186194]; UNC119 (IntAct/BioGRID) [PMID 21900206]; USP25 (IntAct/BioGRID) [PMID 19615732]; USP7 (BioGRID) [PMID 25695607].
ANXA1 interacts with USPL1 (IntAct/BioGRID) [PMID 19615732]; VCAM1 (IntAct/BioGRID) [PMID 19738201, 22623428]; VDAC1 (IntAct) [PMID 15047060]; VDAC2 (IntAct) [PMID 15047060]; VDAC3 (IntAct) [PMID 15047060]; VIM (IntAct) [PMID 15047060]; WDCP (IntAct) [PMID 23754495]; WDR77 (BioGRID) [PMID 28977470]; WTAP (IntAct/BioGRID) [PMID 29507755]; WWOX (BioGRID) [PMID 24550385]; XRCC6 (IntAct/BioGRID) [PMID 21900206, 30585729]; YBX1 (IntAct) [PMID 15047060]; YWHAQ (BioGRID) [PMID 15161933]; YWHAZ (IntAct) [PMID 15161933]; ZBTB1 (BioGRID) [PMID 24657165]; ZBTB18 (IntAct) [PMID 35800763]; ZHX1-C8orf76 (IntAct) [PMID 32814053]; ZSCAN20 (BioGRID) [PMID 26186194].